GO term: purine-containing compound metabolic process
Species: Aspergillus nidulans FGSC A4
Database: Gene Ontology annotations
Description: The chemical reactions and pathways involving a purine-containing compound, i.e. any compound that contains purine or a formal derivative thereof.
Identifier: GO:0072521
Synonyms: purine and derivative metabolic process; purine-containing compound metabolism
Parent terms: is a metabolic process
Child terms with annotated genes: purine nucleobase metabolic process (19); purine nucleotide metabolic process (115); acyl-CoA metabolic process (23); coenzyme A metabolic process (12); purine nucleoside bisphosphate metabolic process (1); purine nucleoside metabolic process (14); urate metabolic process (1); purine-containing compound biosynthetic process (88); purine-containing compound catabolic process (40)
Aspect: biological process
Evidence codes: IEA electronic annotation

Genes annotated directly (2):
- ade1 (bifunctional aminoimidazole ribotide synthase/glycinamide ribotide synthase): involved in, IEA
- ANIA_03431 (nicotinate-nucleotide diphosphorylase (carboxylating)): involved in, IEA

Further genes annotated to more specific terms (170):
aah1, adB, ade13, adi1, adk1, AN10230, AN10233, AN4914, ANIA_00240, ANIA_00252, ANIA_00259, ANIA_00285, ANIA_00495, ANIA_00662, ANIA_00868, ANIA_00943, ANIA_01115, ANIA_01202, ANIA_01263, ANIA_01271, ANIA_01396, ANIA_01523, ANIA_01524, ANIA_01694, ANIA_01745,
ANIA_01767, ANIA_01834, ANIA_01888, ANIA_01965, ANIA_02013, ANIA_02180, ANIA_02272, ANIA_02315, ANIA_02334, ANIA_02378, ANIA_02410, ANIA_02436, ANIA_02440, ANIA_02473, ANIA_02494, ANIA_02583, ANIA_02638, ANIA_02762, ANIA_02858, ANIA_02875, ANIA_02910, ANIA_02938, ANIA_02999, ANIA_03059, ANIA_03169,
ANIA_03223, ANIA_03331, ANIA_03626, ANIA_03641, ANIA_03954, ANIA_04255, ANIA_04305, ANIA_04439, ANIA_04464, ANIA_04591, ANIA_04603, ANIA_04739, ANIA_04830, ANIA_04927, ANIA_05162, ANIA_05348, ANIA_05425, ANIA_05492, ANIA_05908, ANIA_05984, ANIA_06037, ANIA_06113, ANIA_06126, ANIA_06232, ANIA_06251,
ANIA_06287, ANIA_06325, ANIA_06432, ANIA_06490, ANIA_06631, ANIA_06708, ANIA_06711, ANIA_06815, ANIA_06824, ANIA_06993, ANIA_07000, ANIA_07115, ANIA_07353, ANIA_07588, ANIA_07666, ANIA_07754, ANIA_08021, ANIA_08022, ANIA_08121, ANIA_08203, ANIA_08204, ANIA_08443, ANIA_08551, ANIA_08785, ANIA_08792,
ANIA_08837, ANIA_08872, ANIA_08933, ANIA_08935, ANIA_09083, ANIA_09116, ANIA_09402, ANIA_09403, ANIA_09443, ANIA_09446, ANIA_10032, ANIA_10047, ANIA_10081, ANIA_10096, ANIA_10172, ANIA_10188, ANIA_10196, ANIA_10298, ANIA_10476, ANIA_10552, ANIA_10626, ANIA_10753, ANIA_10837, ANIA_10883, ANIA_10903,
ANIA_11027, ANIA_11033, ANIA_11040, ANIA_11238, ANIA_11303, ANIA_11444, ANIA_11499, ANIA_11543, ANIA_11565, ANID_20004, ANID_20010, ANID_20017, atp4, atp8, atp9, BNA1, bna4, bna5-1, bna5-2, creA, cyaA, enoA, erg12, erg13, erg8,
faa4, facA, gpdA, gsdA, gua1, hxA, hxkA, isn1, mde1, mri1, mvd1, pdeA, pdx1, pgkA, pkiA, swoH, tktA, tpiA, uaY, uaZ
